Organism: Homo sapiens
Source: Harmonizome dataset HMDB Metabolites of Enzymes
Set type: metabolite
Association: protein-metabolite associations by manual literature curation
Measurement: association by literature curation

Genes (7):
ABCB1, ABCC1, ABCC2, ABCG2, CYP3A4, GABRB3, GLRA3

Gene list: Ivermectin
A mixture consisting of >= 90% 22,23-dihydroavermectin B1a (R = Me) and <= 10% 22,23-dihydroavermectin B1b (R = H). A semi-synthetic derivative of abamectin, it is used as a broad-spectrum antiparasite medication, particularly against worms (except tapeworms), although it is also effective against most mites and some lice. (Chemical Entities of Biological Interest Ontology, CHEBI_6078)
Link: http://www.hmdb.ca/metabolites/HMDB14740
